Relations of Homo sapiens CCNO in MSigDB transcription factor motif sets, through Pathway Commons

CCNO has its expression controlled by CEBPA; EBF2; FOXA1; ONECUT1; PAX4.